Gene set: pancreas development
Species: Homo sapiens
Database: Harmonizome dataset GO Biological Process Annotations 2023
Description: The process whose specific outcome is the progression of the pancreas over time, from its formation to the mature structure. The pancreas is an endoderm derived structure that produces precursors of digestive enzymes and blood glucose regulating enzymes. (Gene Ontology, GO_0031016)
Link: http://amigo.geneontology.org/amigo/term/GO_0031016
Set type: biological process
Association: gene-biological process associations from curated gene annotations
Measurement: association by literature curation

Genes (15):
ISL1, NKX6-1, FOXF1, CCDC39, ZIC3, SRP54, NPHP3, DNAAF1, ILDR2, SELENOT, PTF1A, TCF7L2, CCDC40, MET, PROX1
